# Loxl3

Organism: Mus musculus
Source: miEAA, NPInter mature

microRNAs (10):
mmu-miR-1950, mmu-miR-299a-3p, mmu-miR-30c-1-3p, mmu-miR-3474, mmu-miR-384-3p, mmu-miR-6240, mmu-miR-677-5p, mmu-miR-705, mmu-miR-873a-5p, mmu-miR-874-3p
